Organism: Drosophila melanogaster
Source: Gene Ontology annotations
Aspect: biological process
Evidence codes: IBA biological aspect of ancestor; IEA electronic annotation; ISS sequence or structural similarity

Genes annotated directly (2):
- CG18528 (uncharacterized protein): involved in, ISS
- CG4610 (uncharacterized protein): involved in, ISS; IBA; IEA

Further genes annotated to more specific terms (1):
CG3021

GO term: mitochondrial tRNA wobble uridine modification
The process in which a uridine in position 34 of a mitochondrial tRNA is post-transcriptionally modified.
Identifier: GO:0070899
Parent terms: is a tRNA wobble uridine modification; is a mitochondrial tRNA modification
Child terms with annotated genes: mitochondrial tRNA wobble position uridine thiolation (1)
